vestibular disease
Homo sapiens, Harmonizome dataset DISEASES Text-mining Gene-Disease Association Evidence Scores

Set type: disease
Association: gene-disease associations from automated text-mining of biomedical literature
Measurement: association by text-mining

Genes (173):
COCH AQP2 PDZK1IP1 CRLF1 OTOS HASPIN OTOP1 HHLA1 AQP6 AQP7 CLDN9 AVP HSPA4L PHEX AQP5 UBIAD1 ASPSCR1 HSPA4 KCNJ14 DNAH8 SCNN1A OCM2 OCM TLR10 PTGFR
AMER1 CBLN1 PDE8A SGSM3 SLC26A4 KCNJ9 SH3RF1 OTOP3 KCNJ4 OTOP2 ADAR TOMM20 AQP1 KCNJ16 MRI1 NCS1 GJB2 BTG3 UNK CLDN14 FBXO2 TMPRSS3 PDE9A PDE8B CLDN2
TRIM37 KCNE3 AQP3 CLDN6 BIN2 PRSS21 SLC43A2 TMPRSS4 AQP4 HAND1 FBXW2 KCNQ4 PDE10A PATE1 IARS1 RGS5 DFFB SLC50A1 ACRV1 TNIP1 HEY2 EN1 CACNA1F SP3 OMG
MPZ NEDD4L HSPA1B KCNJ5 PTPRN2 CLDN11 KCNJ8 PIDD1 KCNJ13 IVL CLEC3B TNFRSF1B TSPAN16 SIK1 HPN GREM2 KCNJ10 P2RY2 WIPF2 SLC25A16 ALB ICAM1 TLR8 KCNA1 ADD1
KCNJ2 NID1 RPTOR EFS OXTR IFT122 TSPO CD79A CCL8 WNK1 NCOA1 NFKB1 ACKR5 PDE4D IRF7 PNOC MYO7A SLC1A3 ARHGEF1 EPB41 A1BG HDC CASP3 HSPA1A SGK1
ACTB TNFAIP3 NF2 CLDN4 ATP12A ATP4A SLC12A3 HLA-DPB1 ACTG1 CCL13 PRKAR1A CCR2 S100B CASP7 PRDX5 NDUFS7 HLA-DRB4 HSD11B1 HLA-DRB5 CCL20 IL1B LRP5 ANXA1 TES FLNA
CETP F11R SELL ITGA4 MYD88 NOS3 CCL2 BCR BCL6 THBD CACNA1A C4A HSD11B2 PROS1 VCAM1 OAT HLA-DQB3 REN PTPN22 GAD1 KMT2A FASLG FBL
